Organism: Homo sapiens
Source: DGIdb

Targets (4):
- ATM (ATM serine/threonine kinase): PharmGKB
- NFKB1 (nuclear factor kappa B subunit 1): PharmGKB
- TGFB1 (transforming growth factor beta 1): PharmGKB
- TNF (tumor necrosis factor): PharmGKB

Compound: Iodine (131I) compounds
